Organism: Homo sapiens
Source: ChEA3 tissue library, cervix
Content: genes co-expressed with the factor in samples of this tissue

Co-expressed genes (300):
MTRNR2L8, MTRNR2L1, SH2D2A, RP11-201O14.2, MTRNR2L11, CTC-479C5.11, PRKCE, COL25A1, MECOM, MLLT11, DNM1, CHMP1B, ADARB2, TSPAN18, NAA11, PITPNC1, AC008759.1, OSBPL10, H2BC21, CAND2, TRPS1, TMEM190, TBXT, AC107081.1, ASAH2B,
ALPL, OLFM1, ANKLE1, PRKCZ, COX6B2, RP11-299J3.6, LHFPL5, RP11-712L6.8, SPATA32, SCARA5, ETS2, ELP2, TPRXL, AC008914.1, CYFIP2, LUZP2, AC010970.2, AC073657.1, GNAL, LIX1L, ARNT, GAB1, ST3GAL3, HPR, RP11-203M5.6,
PLEKHA2, NTRK1, CTC-308K20.4, AC016753.1, P4HA3, AC019206.1, PCDH17, CTD-2528L19.4, ERGIC1, AGGF1P8, H2BC14, FOXC2, GSTO2, NPR3, AC073072.1, RP11-21I4.3, EPHA7, TMCO2, HIF1AP1, H2BC18, H2BC12, RP11-1109M24.14, METRNL, AACSP1, PLEKHG6,
RAB20, MYRF, FOXL1, CTD-2010I16.1, KCNJ18, ALX4, ESRRG, CPN2, ABLIM2, PCID2, PHF19, AC083855.5, CYCSP52, FAM117B, PLCB4, TEX101, DENND2B, CTA-313A17.5, CTC-571O20.1, RP11-408I18.9, AL596220.1, RNF212, MCF2L, TENM1, AC010522.1,
RP11-397J20.1, TTC21A, CREB3L2, MINDY1, RP11-792A8.3, H2AC18, RP11-47I22.4, H2AC16, LL0XNC01-138C3.2, SNAPC5, PLEKHH1, PRTFDC1, TP53TG5, GLIS3, NLRP1, ISG20L2, RP11-384A12.1, DNAH6, CMIP, ST6GALNAC2, CABLES2, TTLL9, DIPK1A, TRIP13, PCDHB15,
NUP210L, MCCD1, KLF10, NECTIN4-AS1, POLR3D, CDKL3, FAM86B3P, EPGN, RP11-49I11.2, PRR13P4, KANK4, RPL29P14, ING1, ITPRIP, CUX1, AC079753.4, MC5R, CSTF2T, KRT8P29, IL11, LRTM1, RP3-522J7.5, EXOC4, H2BC5, RP11-243J16.8,
OPN1SW, ZNF354B, MTRNR2L6, SPDYE2B, PPP1R1C, ENSA, KRABD2, RP11-492I2.1, RPL3L, RP11-744K17.8, KLHL25, AC073063.10, JMJD6, SSR4P1, AC009060.1, RP1-223H12.5, SPINK4, RPL7L1P10, GNG7, NOA1, RPS23P5, RP11-117N2.2, SPTA1, RP11-179H18.8, NUAK2,
H2BC7, SLC8A3, DNAH17, CTC-308K20.3, SNED1, KLB, GDI2P2, ADAMTSL4, CPM, H2BC13, COX6CP1, ANKRD20A19P, MTRNR2L12, DUSP4, ZNF304, MTND4P22, RP11-391L3.5, AK3P5, IMMP2L, H2AC17, NDUFB10P1, SEMA3A, TARM1, PGBD5, EPHA5,
CRAT, CHRNG, PABPC1L2A, ZNF597, WDR74, AFAP1, PATL2, FHL2, BICD1P1, RP11-534P19.1, C12orf57, ATP6V0E1P1, ADGRA2, RP11-697E2.10, FAM181B, SLA2, DYNAP, LEAP2, NPM1P49, RP11-295B17.6, KRT19P4, NEGR1, ZNF530, H4C14, RP11-472E5.3,
ALG1L13P, ARL10, RP11-440E5.1, SYS1, KIAA2012, AP000662.9, LDLRAD4, AC002400.1, MCMDC2, RP11-184C23.4, PROZ, SCN3B, ZC2HC1B, RP11-512N21.1, OR11M1P, H4C15, NUDT9, RP11-708L7.9, GNAT1, TMED11P, CLDN19, CARD14, WDR38, H2AC8, RP11-553L6.3,
GNB3, RP13-672B3.5, VDAC2P1, RP11-215P8.1, TPRKBP1, RP11-294L11.1, RP11-347J14.4, ARRDC3, RP1-128O3.5, MAP2K3, CYTH1, CUL4A, MRPL53P1, SPDYE22P, COX4I1P1, SYNPO, TUSC3, SIM1, RP11-745A24.1, H2BC4, BNIPL, GS1-124K5.9, FNDC9, CMKLR2, MRPL24,
LEKR1, RP11-639E23.1, GP1BA, RP11-849F2.7, TSPYL4, MTND3P9, ITGB1BP2, AC079354.6, RP1-130L23.1, H2BC17, ARC, ZNF547, RP11-769N21.2, RP11-618M23.1, AKR1B1P6, RP11-75N20.2, CA14, HIGD1AP13, AC131263.1, TUBD1, PRR13P2, RP11-235P11.1, CH17-38B12.4, CAPN12, SLC25A2

Transcription factor: KLF9 (KLF transcription factor 9)
